Disease: methylmalonic acidemia and homocysteinemia cblX type
Species: Xenopus laevis
Database: Alliance of Genome Resources disease annotations
Description: A methylmalonic acidemia characterized by onset in infancy of severely delayed psychomotor development, failure to thrive, intellectual disability, and intractable epilepsy that has material basis in hemizygous or homozygous mutation in the HCFC1 gene on chromosome Xq28.
Identifier: DOID:0111814
Synonyms: combined defect in adenosylcobalamin and methylcobalamin synthesis, type cblX; HCFC1-RELATED CONDITION; MAXCX; METHYLMALONIC ACIDEMIA WITH HOMOCYSTINURIA, TYPE CBLX; methylmalonic aciduria with homocystinuria, type cblX; MRX3
Parent terms: is a X-linked recessive disease; is a Methylmalonic Aciduria and Homocystinuria; is a X-Linked Intellectual Developmental Disorders
Evidence codes: IEA electronic annotation

Associated genes (2):
- hcfc1.L (host cell factor C1 L homeolog): implicated via orthology, IEA based on HCFC1 (Hsa)
- hcfc1.S (host cell factor C1 S homeolog): implicated via orthology, IEA based on HCFC1 (Hsa)
